Organism: Drosophila melanogaster
Source: Alliance of Genome Resources curated wild-type expression

Genes expressed here (81):
- ds (dachsous): (third instar larval stage, in situ reporter) PMID:7601355
- trx (trithorax): (third instar larval stage, immunohistochemistry) PMID:7958911; (third instar larval stage, RNA in situ) PMID:7958911
- en (engrailed): (larval stage, transcript expression) PMID:8424170; (third instar larval stage, in situ reporter)
- Sox15 (Sox box protein 15): (third instar larval stage, immunohistochemistry) PMID:19232522
- disco (disconnected): (early third instar larval stage, RNA in situ) PMID:17643406
- da (daughterless): (larval stage, western) PMID:8217842
- O-fut1 (O-fucosyltransferase 1): (larval stage, transcript expression) PMID:12526814
- Pgant7 (Polypeptide N-Acetylgalactosaminyltransferase 7): (third instar larval stage, RNA in situ) PMID:16251381
- ap (apterous): (larval stage, in situ reporter) PMID:1349545; (larval stage, in situ reporter) PMID:10476966; 5 more
- rho (rhomboid): (third instar larval stage, RNA in situ) PMID:16815386
- caup (caupolican): (third instar larval stage, RNA in situ) PMID:8620542; (second instar larval stage, RNA in situ) PMID:8620542
- pdm3 (pou domain motif 3): (third instar larval stage, RNA in situ) PMID:17174297
- dac (dachshund): (larval stage, immunohistochemistry) PMID:7821215
- Sans (Scaffold protein containing ankyrin repeats and SAM domain): (larval stage, RNA in situ) PMID:19270738
- sty (sprouty): (third instar larval stage, in situ reporter) PMID:16815386
- Tap42 (Two A-associated protein of 42kDa): (third instar larval stage, immunohistochemistry) PMID:22701670
- fl(2)d (female lethal d): (wandering third instar larval stage, immunohistochemistry) PMID:15778853
- PRAS40 (Proline-rich Akt substrate 40 kDa): (third instar larval stage, RT-PCR) PMID:22264732
- Drak (Death-associated protein kinase related): (third instar larval stage, RNA in situ) PMID:20573980
- dpp (decapentaplegic): (third instar larval stage, RNA in situ) PMID:19118625
- Art4 (Arginine methyltransferase 4): (third instar larval stage, in situ reporter) PMID:17459088
- Pgant1 (Polypeptide N-Acetylgalactosaminyltransferase 1): (third instar larval stage, RNA in situ) PMID:16251381
- Egfr (Epidermal growth factor receptor): (third instar larval stage, RNA in situ) PMID:16815386
- EcR (Ecdysone receptor): (prepupal stage, protein expression) PMID:8324824
- Cyp6a17 (Cytochrome P450 6a17): (embryonic stage 13, RNA in situ); (embryonic stage 16, RNA in situ); 2 more
- alphaTub84B (alpha-Tubulin at 84B): (larval stage, in situ reporter) PMID:18172163
- ph-p (polyhomeotic proximal): (third instar larval stage, immunohistochemistry) PMID:28305949; (third instar larval stage, RNA in situ) PMID:28305949
- Pgant4 (Polypeptide N-Acetylgalactosaminyltransferase 4): (third instar larval stage, RNA in situ) PMID:16251381
- nub (nubbin): (larval stage, in situ reporter) PMID:14561634; (larval stage, RNA in situ) PMID:7768195
- pdm2 (POU domain protein 2): (third instar larval stage, in situ reporter) PMID:24746817
- Pgant3 (Polypeptide N-Acetylgalactosaminyltransferase 3): (third instar larval stage, RNA in situ) PMID:16251381
- CG31776 (uncharacterized protein): (third instar larval stage, RNA in situ) PMID:16251381
- vn (vein): (third instar larval stage, in situ reporter) PMID:16815386; (larval stage, RNA in situ) PMID:8806825
- esg (escargot): (embryonic stage 16, northern) PMID:1571289; (embryonic stage 13, immunohistochemistry) PMID:8620833; 1 more
- sd (scalloped): (wandering third instar larval stage, immunohistochemistry) PMID:23389965; (wandering third instar larval stage, RNA in situ) PMID:23389965
- pnr (pannier): (third instar larval stage, in situ reporter) PMID:10952895
- Ubx (Ultrabithorax): (third instar larval stage, in situ reporter) PMID:1680046; (third instar larval stage, in situ reporter) PMID:16125914
- Nos (Nitric oxide synthase): (third instar larval stage, protein function) PMID:8929533; (pupal stage, protein function) PMID:8929533
- upd1 (unpaired 1): (third instar larval stage, in situ reporter) PMID:7892602
- rn (rotund): (prepupal stage P2, RNA in situ) PMID:2496007; (third instar larval stage, in situ reporter) PMID:11874922; 2 more
- Pu (Punch): (third instar larval stage, in situ reporter) PMID:19387565
- Pgant5 (Polypeptide N-Acetylgalactosaminyltransferase 5): (third instar larval stage, RNA in situ) PMID:16251381
- dsx (doublesex): (wandering third instar larval stage, in situ reporter) PMID:20454565
- Pgant35A (Polypeptide N-acetylgalactosaminyltransferase 35A): (third instar larval stage, RNA in situ) PMID:16251381
- Gdh (Glutamate dehydrogenase): (third instar larval stage, RNA in situ) PMID:10992165
- ORMDL (Orosomucoid 1-like): (third instar larval stage, RNA in situ) PMID:12093374
- kek1 (kekkon 1): (third instar larval stage, in situ reporter) PMID:16815386
- vg (vestigial): (larval stage, RNA in situ) PMID:1752439; (embryonic stage 11, transcript expression) PMID:1752439; 9 more
- RYBP (Ring and YY1 Binding Protein): (third instar larval stage, RNA in situ) PMID:16125914; (third instar larval stage, immunohistochemistry) PMID:16125914
- aos (argos): (third instar larval stage, in situ reporter) PMID:16815386
- mirr (mirror): (wandering third instar larval stage, in situ reporter) PMID:19882738
- Cdk1 (Cyclin-dependent kinase 1): (third instar larval stage, RNA in situ) PMID:12186645
- Tg (Transglutaminase): (embryonic stage 14, RNA in situ); (embryonic stage 13, RNA in situ); 2 more
- disco-r (disco-related): (early third instar larval stage, RNA in situ) PMID:17643406
- Rm62 (Rm62): (larval stage, western) PMID:20196121
- betaTub60D (beta-Tubulin at 60D): (prepupal stage, RNA in situ) PMID:2492243
- Gp150 (Gp150): (third instar larval stage, in situ reporter) PMID:12324943
- AdoR (Adenosine receptor): (third instar larval stage, RNA in situ) PMID:17368195
- Pgant9 (Polypeptide N-Acetylgalactosaminyltransferase 9): (third instar larval stage, RNA in situ) PMID:16251381
- puc (puckered): (third instar larval stage, in situ reporter) PMID:12324941
- sbb (scribbler): (third instar larval stage, in situ reporter) PMID:17045257
- 18w (18 wheeler): (embryonic stage 16, in situ reporter) PMID:7848870; (embryonic stage 15, northern) PMID:7848870; 7 more
- Pgant6 (Polypeptide N-Acetylgalactosaminyltransferase 6): (third instar larval stage, RNA in situ) PMID:16251381
- wg (wingless): (larval stage, transcript expression) PMID:8424170
- ara (araucan): (third instar larval stage, RNA in situ) PMID:8620542; (second instar larval stage, RNA in situ) PMID:8620542
- ss (spineless): (third instar larval stage, RNA in situ) PMID:9573046
- ph-d (polyhomeotic distal): (third instar larval stage, RNA in situ) PMID:28305949; (third instar larval stage, immunohistochemistry) PMID:28305949
- sna (snail): (embryonic stage 14, immunohistochemistry) PMID:8620833; (embryonic stage 14, RNA in situ); 11 more
- Ten-m (Tenascin major): (wandering third instar larval stage, immunohistochemistry) PMID:9142491
- Antp (Antennapedia): (larval stage, northern) PMID:2879222; (third instar larval stage, RNA in situ) PMID:6416828
- Nckx30C (Nckx30C): (third instar larval stage, northern) PMID:10545508
- eIF4A (eukaryotic translation initiation factor 4A): (third instar larval stage, immunohistochemistry) PMID:14760701
- mthl10 (methuselah-like 10): (embryonic stage 11, RNA in situ) PMID:22711569; (embryonic stage 12, RNA in situ) PMID:22711569; 1 more
- kek5 (kekkon 5): (larval stage, immunohistochemistry) PMID:19013143
- how (held out wings): (third instar larval stage, in situ reporter)
- Optix (optix): (late third instar larval stage, RNA in situ) PMID:10751176
- p130CAS (p130CAS): (embryonic stage 15, RNA in situ); (embryonic stage 16, RNA in situ); 2 more
- Cpr47Ee (Cuticular protein 47Ee): (third instar larval stage, RNA in situ) PMID:17174297; (third instar larval stage, in situ reporter) PMID:17174297
- bi (bifid): (wandering third instar larval stage, in situ reporter) PMID:12620980
- tey (teyrha-meyrha): (third instar larval stage, RNA in situ) PMID:17174297
- bab1 (bric a brac 1): (wandering third instar larval stage, in situ reporter) PMID:12324949; (third instar larval stage, in situ reporter) PMID:21425087

Further genes annotated to more specific terms (16):
bbg, ci, cnc, ct, Cyp310a1, dally, ex, fj, fz, hh, mir-ban, Notum, peg, ptc, Rbfox1, tkv

Structure: haltere disc
Dorsal imaginal disc of the metathorax. Precursor of structure of the adult dorsal metathorax including the haltere.
Identifier: FBbt:00001779
Synonyms: dorsal metathoracic disc
Parent terms: is a dorsal thoracic disc; part of larval metathoracic segment
Child terms with annotated genes: haltere disc posterior compartment (4); haltere disc anterior compartment (2); presumptive capitellum (11); presumptive haltere pedicel (1); presumptive scabellum (1); anterior-posterior compartment boundary of the haltere disc (3); dorsal-ventral compartment boundary of the haltere disc (8)
